cataract 47
Saccharomyces cerevisiae S288C, Alliance of Genome Resources disease annotations

A cataract that has material basis in heterozygous mutation in the SLC16A12 gene on chromosome 10q23, characterized by progressive juvenile cataract with microcornea.

Identifier: DOID:0070353
Synonyms: CJMG; CTRCT47; JUVENILE CATARACT-MICROCORNEA-RENAL GLUCOSURIA SYNDROME; juvenile cataract with microcornea; juvenile cataract with microcornea and glucosuria; SLC16A12-RELATED CONDITION
Parent terms: is a autosomal dominant disease; is a cataract; is a renal glycosuria
Evidence codes: IEA electronic annotation

Associated genes (4):
- MCH5 (riboflavin transporter): implicated via orthology, IEA based on SLC16A12 (Hsa)
- MCH2 (Mch2p): implicated via orthology, IEA based on SLC16A12 (Hsa)
- ESBP6 (Esbp6p): implicated via orthology, IEA based on SLC16A12 (Hsa)
- MCH4 (Mch4p): implicated via orthology, IEA based on SLC16A12 (Hsa)
